Relations of Homo sapiens RASA1 in MSigDB transcription factor motif sets, through Pathway Commons

RASA1 has its expression controlled by ELF2; GTF3A; NRF1; PAX4; PTF1A; SP1.